# GO0006513 protein monoubiquitination

Organism: Homo sapiens
Source: miEAA, miRWalk GO mature

microRNAs (64):
hsa-miR-93-3p, hsa-miR-215-5p, hsa-miR-361-5p, hsa-miR-365a-3p, hsa-miR-877-5p, hsa-miR-29a-3p, hsa-miR-106b-5p, hsa-let-7b-5p, hsa-miR-877-3p, hsa-miR-30a-5p, hsa-miR-181a-5p, hsa-miR-373-3p, hsa-miR-320a-3p, hsa-miR-30c-2-3p, hsa-miR-98-5p, hsa-miR-181d-5p, hsa-miR-155-5p, hsa-miR-148b-3p, hsa-miR-27b-3p, hsa-miR-100-5p, hsa-miR-196a-5p, hsa-miR-124-3p, hsa-miR-335-5p, hsa-miR-101-3p, hsa-miR-93-5p,
hsa-miR-92a-3p, hsa-let-7c-5p, hsa-miR-125b-5p, hsa-miR-103a-3p, hsa-miR-21-5p, hsa-miR-33a-5p, hsa-miR-130b-3p, hsa-miR-186-5p, hsa-miR-7-1-3p, hsa-miR-1303, hsa-miR-99a-5p, hsa-miR-24-3p, hsa-miR-26b-5p, hsa-miR-29c-3p, hsa-miR-142-3p, hsa-miR-331-3p, hsa-miR-128-3p, hsa-miR-7-5p, hsa-miR-744-5p, hsa-miR-17-5p, hsa-miR-149-5p, hsa-miR-10a-5p, hsa-miR-27a-3p, hsa-miR-192-5p, hsa-miR-28-5p,
hsa-miR-132-3p, hsa-miR-34a-5p, hsa-miR-20a-5p, hsa-miR-455-3p, hsa-miR-32-5p, hsa-miR-424-3p, hsa-miR-193b-3p, hsa-miR-484, hsa-miR-18a-3p, hsa-miR-423-5p, hsa-miR-181b-5p, hsa-miR-324-3p, hsa-let-7a-5p, hsa-miR-660-5p
